microtubule bundles present in decreased numbers
Schizosaccharomyces pombe, PomBase single-locus phenotype annotations

A physical cellular phenotype in which cells contain fewer microtubule bundles than normal.

Identifier: FYPO:0002818
Synonyms: decreased level of MT bundles; microtubule bundles present in reduced numbers
Parent terms: is a abnormal microtubule cytoskeleton during vegetative growth; is a abnormal microtubule bundle
Child terms with annotated genes: microtubule bundles present in decreased numbers at spindle pole body during meiosis I (2)

Genes whose perturbation gives this phenotype (13):
- pfd3 (prefoldin subunit Pfd3): pfd3delta (deletion, microscopy) PMID:33137104
- ase1 (antiparallel microtubule cross-linking factor Ase1): ase1delta (deletion, microscopy) PMID:15647375
- mas5 (DNAJ domain-containing protein Mas5): mas5delta (deletion, microscopy) PMID:15797925
- mal3 (microtubule-binding protein Mal3): mal3delta (deletion, microscopy) PMID:38442865
- alp14 (microtubule polymerase alp14): alp14delta (deletion, microscopy) PMID:22696680
- alp7 (kinetochore-associated protein Alp7): mia1delta151-300 (partial_amino_acid_deletion, Not assayed or wild type, microscopy) PMID:19879140; alp7-L461A (amino_acid_mutation, Not assayed or wild type, microscopy) PMID:19696784
- alp21 (tubulin-specific chaperone cofactor E): alp21delta (deletion, microscopy) PMID:10341216
- mto1 (gamma tubulin complex linker Mto1): mto1delta (deletion, microscopy) PMID:38442865
- mzt1 (putative mitotic spindle organizing protein Mzt1): mzt1-T27W (amino_acid_mutation, Not assayed or wild type, microscopy) PMID:23885124
- pfd1 (prefoldin subunit 1): pfd1delta (deletion, microscopy) PMID:33137104
- mto2 (gamma tubulin complex linker Mto2): mto2delta (deletion, microscopy) PMID:38442865
- rsp1 (random septum position protein, DNAJ domain protein Rsp1): rsp1delta (deletion, microscopy) PMID:15068790; rsp1+ (wild_type, Overexpression, microscopy) PMID:15068790
- amo1 (nuclear rim protein Amo1): amo1delta (deletion, microscopy) PMID:15797925
